regulation of cellular response to heat
Caenorhabditis elegans, Gene Ontology annotations

Any process that modulates the frequency, rate or extent of cellular response to heat.

Identifier: GO:1900034
Synonyms: regulation of cellular response to heat stress
Parent terms: is a regulation of cellular response to stress
Regulates: regulates cellular response to heat
Child terms with annotated genes: negative regulation of cellular response to heat (2); positive regulation of cellular response to heat (2)
Aspect: biological process
Evidence codes: IGI genetic interaction; NAS non-traceable author statement

Genes annotated directly (4):
- dmsr-1 (G-protein coupled receptor dmsr-1): involved in, IGI with flp-13 PMID:28094002
- flp-13 (SPSAVPLIRF-amide): involved in, IGI with dmsr-1 PMID:28094002
- icd-1 (Transcription factor BTF3 homolog): involved in, NAS PMID:22957041
- icd-2 (Nascent polypeptide-associated complex subunit alpha): involved in, NAS PMID:22957041

Complexes and other annotated entities (1):
- Nascent polypeptide-associated complex: involved in, NAS PMID:22957041

Further genes annotated to more specific terms (4):
- eya-1 (Protein phosphatase eya-1)
- nsun-1 (26S rRNA (cytosine-C(5))-methyltransferase nsun-1)
- nsun-5 (26S rRNA (cytosine-C(5))-methyltransferase nsun-5)
- zmp-2 (Matrix metalloproteinase-B)
